Organism: Danio rerio
Source: Gene Ontology annotations
Aspect: biological process
Evidence codes: IGI genetic interaction; IMP mutant phenotype

Genes annotated directly (6):
- chd8 (chromodomain helicase DNA binding protein 8): acts upstream of or within, IMP PMID:36375841
- galnt3 (UDP-N-acetyl-alpha-D-galactosamine:polypeptide N-acetylgalactosaminyltransferase 3 (GalNAc-T3)): acts upstream of or within, IMP PMID:40306380
- mllt10 (MLLT10 histone lysine methyltransferase DOT1L cofactor): acts upstream of or within, IMP PMID:21103407
- dot1l (DOT1 like histone lysine methyltransferase): acts upstream of or within, IMP PMID:21103407
- uhrf1 (ubiquitin-like with PHD and ring finger domains 1): acts upstream of or within, IGI with ZFIN:ZDB-GENO-150617-6, ZFIN:ZDB-MRPHLNO-110621-1 PMID:25730872; IMP PMID:25730872
- tp53 (tumor protein p53): acts upstream of or within, IGI with ZFIN:ZDB-GENO-130308-4 PMID:23349637

GO term: intestinal epithelial structure maintenance
A tissue homeostatic process required for the maintenance of the structure of the intestinal epithelium.
Identifier: GO:0060729
Synonyms: epithelial structure maintenance of intestine; maintenance of intestinal epithelium
Parent terms: is a maintenance of gastrointestinal epithelium
